TOR4A (Homo sapiens): relations recorded in MSigDB transcription factor motif sets

TOR4A has its expression controlled by ETS1; GABPA; GABPB2; JUN; KAT2B.